Organism: Homo sapiens
Source: miEAA, GO Annotations indirect mature

microRNAs (23):
hsa-miR-766-5p, hsa-miR-216b-5p, hsa-miR-125a-5p, hsa-miR-361-3p, hsa-miR-7154-3p, hsa-miR-409-5p, hsa-miR-1236-3p, hsa-miR-7110-3p, hsa-miR-4302, hsa-miR-513c-5p, hsa-miR-6894-5p, hsa-miR-330-5p, hsa-miR-199a-5p, hsa-miR-765, hsa-miR-514b-5p, hsa-miR-134-5p, hsa-miR-671-5p, hsa-miR-4443, hsa-miR-199b-5p, hsa-miR-203a-5p, hsa-miR-6873-3p, hsa-miR-6817-3p, hsa-miR-6515-5p

microRNA set: Ras palmitoyltransferase activity (GO:0043849)
